# ATG4A

Organism: Homo sapiens
Source: Harmonizome dataset Pathway Commons Protein-Protein Interactions
Set type: interacting protein
Association: protein-protein associations from low-throughput or high-throughput protein-protein interaction data
Measurement: association by data aggregation

autophagy related 4A, cysteine peptidase. Autophagy is the process by which endogenous proteins and damaged organelles are destroyed intracellularly. Autophagy is postulated to be essential for cell homeostasis and cell remodeling during differentiation, metamorphosis, non-apoptotic cell death, and aging. Reduced levels of autophagy have been described in some malignant tumors, and a role for autophagy in controlling the unregulated cell growth linked to cancer has been proposed. This gene encodes a member of the autophagin protein family. The encoded protein is also designated as a member of the C-54 family of cysteine proteases. Transcript variants that encode distinct isoforms have been identified. [provided by RefSeq, Jul 2008] (NCBI Entrez Gene Database, 115201)

Genes (362):
ACTA2, ACTB, ACTBL2, AGO1, AGO2, AGO3, AHCY, AIFM1, ALB, ALDH1B1, ALDH3A2, AMPD1, AP2A1, APOBEC3B, ASPH, ATG3, ATG4B, ATG7, ATP1A1, ATP5F1A, ATP5F1B, BAG4, BEND5, BUB3, C18orf32,
C1QBP, CAD, CALU, CCT2, CCT4, CCT5, CCT6A, CCT7, CCT8, CFL1, CHTOP, CIZ1, CKB, CLINT1, CLTC, CLTCL1, COPB1, COXFA4, CPSF6, CSNK2A1, CSNK2A2, CSTB, CTPS1, CYP2C8, DAP3,
DARS1, DAZAP1, DDX1, DDX17, DDX20, DDX3X, DDX5, DENND3, DGAT2L7P, DHX15, DHX8, DHX9, DLAT, DLD, DNAJA1, DNAJC10, DNAJC7, DOCK7, DSP, DYNC1H1, EEF1A1, EEF1A2, EEF1G, EEF2, EFTUD2,
EIF5A, EIF5A2, ELAVL1, ENO2, EPRS1, ERH, EWSR1, EXOSC2, F8, FASN, FLG2, FLNC, FOXK1, FOXK2, FUNDC1, FUS, FYCO1, GABARAP, GABARAPL2, GAPDH, GART, GDI1, GFAP, GMDS, GMPS,
GRB2, GRWD1, GSTP1, H2BC21, HACD3, HADHA, HADHB, HNRNPA0, HNRNPA1, HNRNPA2B1, HNRNPA3, HNRNPAB, HNRNPC, HNRNPCL1, HNRNPD, HNRNPDL, HNRNPF, HNRNPH1, HNRNPH2, HNRNPH3, HNRNPK, HNRNPL, HNRNPM, HNRNPR, HNRNPU,
HNRNPUL1, HNRNPUL2, HSP90AA1, HSP90AB1, HSP90AB2P, HSPA1B, HSPA1L, HSPA4, HSPA4L, HSPA5, HSPA6, HSPA7, HSPA8, HSPA9, HSPB1, HSPH1, IGF2BP1, ILF2, ILF3, IQCB1, IQGAP2, IQSEC1, IRS4, KEAP1, KHDRBS1,
KHSRP, KLHL12, KPNA2, KRT1, KRT10, KRT13, KRT14, KRT2, KRT24, KRT27, KRT5, KRT71, KRT75, KRT9, KYAT3, LGALS3BP, LLGL1, LRRC47, LTV1, MAP1A, MAP1B, MAP1LC3A, MAP1LC3B, MAP1S, MAP4,
MAP7D1, MARS1, MAT2A, MATR3, MCCC2, MCM3, MDH2, MIF, MOV10, MRPS11, MRPS14, MRPS22, MSH6, MTAP, MTHFD1, MTHFD1L, MYCBP2, MYO1B, NAP1L1, NCOA5, NEDD4, NEK1, NEK9, NFKB1, NIPSNAP1,
NIPSNAP2, NME1, NONO, NPM1, NSMAF, NUCLEOLIN, NUP214, OAT, PABPC1, PCMT1, PCNA, PDCD6, PDCD6IP, PDIA6, PDXK, PEF1, PHGDH, PKM, PLOD1, PLOD3, POFUT2, PPA1, PPIA, PPP1CC, PRDX1,
PRDX2, PRDX3, PRDX6, PRKAR2A, PRKCI, PRKDC, PRPF38B, PRPF39, PRPF6, PSMB5, PTBP1, PURA, RAB3GAP1, RAB3GAP2, RASSF1, RASSF5, RBBP6, RBM12B, RBM14, RBM15, RBM15B, RBM22, RBM3, RBMX, RBMXL2,
RCBTB1, RCC2, RNPS1, RPL11, RPL13, RPL14, RPL18, RPL18A, RPL21, RPL3, RPL31, RPL38, RPL4, RPL5, RPL6, RPL8, RPLP0, RPLP1, RPLP2, RPS13, RPS14, RPS16, RPS17, RPS2, RPS20,
RPS3, RPS4X, RPS8, RPS9, RRP1, RTCB, RUVBL1, RUVBL2, S100A9, SAFB, SAFB2, SAMHD1, SDHA, SEC23A, SEC24B, SEC61A1, SERBP1, SET, SF3A1, SF3B3, SFPQ, SLC25A13, SLC25A3, SLC25A5, SLC25A6,
SMARCC2, SNRNP200, SNRPC, SNRPD1, SNRPD3, SNRPE, SNRPG, SPTAN1, SPTBN1, SQSTM1, SRP9, SRPX, SRRM2, SRRT, SRSF1, SRSF10, SRSF2, SRSF3, SRSF4, SRSF7, SRSF9, SSBP1, SSR4, STK3, STK4,
STRBP, SYNCRIP, TAF15, TARDBP, TCP1, TECR, TFG, THOC6, TIA1, TIAL1, TIMM50, TMEM160, TNRC6B, TPR, TRA2A, TRAP1, TRIM21, TRIM28, TRIM41, TUBA1C, TUBA3C, TUBA4A, TUBB, TUBB1, TUBB2A,
TUBB4B, TUFM, TXN, UBA52, UBE2L3, VIM, XRN2, YAE1, YLPM1, ZCCHC8, ZNF326, ZNF638

Link: http://www.ncbi.nlm.nih.gov/gene/115201
